Phenotype: metal homeostasis variant
Species: Caenorhabditis elegans
Database: WormBase phenotype annotations
Description: Variations in the regulation of levels, transport, and metabolism of metal ions within an organism compared to control.
Identifier: WBPhenotype:0002029
Parent terms: is a organism homeostasis metabolism variant
Child terms with annotated genes: zinc homeostasis variant (6); manganese homeostasis variant (2); magnesium homeostasis variant (2); iron homeostasis variant (8); metal accumulation increased (5)

Genes whose perturbation gives this phenotype (2):
- smf-3 (NRAMP-like transporter smf-3): (allele) WBPaper00040550
- hif-1 (Hypoxia-inducible factor 1;PAS domain-containing protein): (allele) WBPaper00040550

Further genes annotated to more specific terms (20):
abtm-1 aco-1 cdf-1 cdf-2 djr-1.1 ftn-1 ftn-2 glo-1 glo-3 gtl-1 gtl-2 mtl-1 mtl-2 nfu-1 pdr-1 pgp-2 smf-2 sur-7 T08G5.1 unc-62
